# Sexine

Organism: Homo sapiens
Source: Harmonizome dataset COMPARTMENTS Text-mining Protein Localization Evidence Scores 2025
Set type: cellular component
Association: protein-cellular component associations from automated text-mining of biomedical literature
Measurement: association by text-mining

Genes (636):
TECTA, TECTB, NOMO3, NOMO2, NOMO1, COL11A2, COCH, OTOA, TMPRSS3, OTOG, CEACAM16, KCNQ4, MYO15A, GJB2, TNFRSF10B, SLC26A4, STRC, LAX1, TMC1, WFS1, OTOF, CDH23, LOXHD1, EYA4, POU3F4,
MYO7A, TMPRSS4, MYO6, GRXCR1, ZAN, TMIE, MYO3A, CCDC50, PCDH15, TNXB, MXD3, GPSM2, GIPC3, CRYM, OTOGL, POU4F3, GJB3, ILDR1, LHFPL5, WHRN, KMT2D, TRIOBP, USH1C, ADGRV1, GJB6,
PJVK, USH2A, TPRN, CLDN14, ACTG1, MYO1A, MBL2, LYVE1, PIN4, USH1G, ESPN, EYA1, KDM6A, SMPX, GUSB, TBC1D24, MEPE, PRPS1L1, GSDME, MYH9, FIZ1, CLRN1, KLHL28, THOC6, SLC26A5,
BSND, EDDM3A, GRHL2, CHST14, PRSS36, MARVELD2, MYB, SNX1, VWA5B2, DIAPH1, MSRB3, NAA10, PDZD7, ESRRB, ASXL3, TERF1, CIB2, RCC1L, TNN, SERPINB6, TADA2B, MED25, URB1, NID1, ATP6V1B1,
TMEM185A, SPECC1L, CREBBP, DNAJC22, CHD7, MISP, OIT3, PEG10, EFNA2, SCAMP3, VWF, ANKRD11, PIP4K2A, H2BC21, ARPC5, COL4A5, KDELR1, ALG11, TJP2, TRIM8, SLC17A8, RWDD3, FREM3, BEX5, XKR6,
KCNE1, TADA2A, LGALS1, CALM3, EMC10, TTC5, SERP2, LGALS4, TIMM8A, HNRNPH1, CALML4, ALPK3, CALML6, CALML5, CALML3, EP300, UMOD, CA8, NARS2, FA2H, P2RX2, PPP2R1A, MPLKIP, RCC1, DCHS2,
H2AC25, TOB1, RSRC1, UGP2, ARL2, DSEL, PAX3, HPN, DSPP, PHGDH, SMARCE1, ESF1, ZNF346, FOXI1, GALNS, SPOCK2, MRAP, NIPBL, VPS45, HYPK, CATSPER2, TSPEAR, PGM1, ACTR3, COL11A1,
PXDNL, ARPC3, H3C7, PRH1, GJA1, MBD5, CLDN34, HTATIP2, GINS1, SMC1A, PRH2, SMAD9, KCNQ1, SEC24A, MRPS34, ZNF517, YARS1, KAT2A, EFNA5, SIX1, PXDN, MITF, TBL1XR1, EPHA3, CCNL2,
ZNF148, ZP2, DSE, EXOC4, UROD, HGS, ATP2B4, ADCY10, PIKFYVE, NAA15, MSANTD2, HDAC8, EFNA1, PPP6C, DMXL2, ARID1B, SOX10, SLC6A15, ANAPC11, COL2A1, UCN, SLC4A11, GINS2, DIP2C, FAM174C,
CHD3, SLC29A3, SNED1, GPAT2, ABCB1, STK25, H3-3B, OPN1LW, ACTR3C, ABCB4, HNRNPU, NAA50, DCDC2, DET1, H3-7, SULT1C3, SEC31B, H3-5, EFNB1, H3C13, H3-4, FMR1, MECR, RNLS, DIABLO,
IL17RD, HGSNAT, FEZ2, SMARCA4, COL9A1, ATP8B3, ALX1, ZNF778, SEC24B, AGBL1, COL4A6, SEC13, EXOC7, RTN4R, FAM9A, SULT1B1, PREB, PRLH, SULT1C4, CILK1, GJB4, CYTH1, FGFR3, SRCAP, SCARF2,
MYLK, ACTR3B, COL6A5, TIMP1, EEA1, BRMS1L, ARF5, CANX, ABHD12, FBF1, DHX8, RPF1, BCKDHA, COL7A1, JMY, ZMIZ1, BICRA, ANKRD13C, MAF, CEMIP, CEP152, VCX3B, EFNA4, SEC16A, ATF7IP,
HSD17B4, XYLT2, ALMS1, SMARCB1, CPB1, LARS2, OMD, KCNJ10, KAT2B, IMPDH1, ATP8B1, MCPH1, GLYATL1, APPL2, COL9A3, USO1, EXOC1, SHROOM3, ZMYND19, MECP2, EMP2, LRRC14, HARS1, CHAD, ANTXR2,
FOXC1, KIAA1549L, RDX, SLC25A22, BRD1, TMEM11, PLEK2, UPB1, SLC39A13, CCDC80, PLEK, ABCB5, DGKE, PCNT, CPAP, SMARCA2, SGSH, PRPF8, JHY, HIRA, AGO1, LAMC3, BSX, MYC, EXOC3,
TPGS1, SETD1A, SRSF1, PTCH2, AIFM1, DCN, NFU1, RIMS2, ABCA9, B3GALT6, ZNF787, SMC3, H2AC20, KIN, PLEKHG3, MYO3B, LRRC24, H2AC19, SESN3, BARX2, COQ8B, GORAB, GOLPH3, NAGLU, PTCH1,
FMN1, ZNF596, ALG14, KARS1, THSD7A, TMEM86A, SMARCD1, PTH2R, AGFG1, EFNA3, MEP1B, RIC1, COL4A3, FAM9B, VCX2, CPB2, ARID3A, SLC44A4, CFB, TTC8, PHKB, HOMER2, HNRNPR, KMT2A, FAR2,
ARID2, WEE1, NDP, CLCN1, EXOC5, FAM110C, SLC9A2, MYH3, WHAMM, NPTN, KLHL40, AFF2, SLC8A3, CDC23, PRSS33, MRPL58, INS, LLGL1, SKP1, NR1H3, TAC1, RBM8A, H1-1, CWF19L1, SFMBT1,
MARK4, GLRX, SOX11, PITX2, MED16, ATP1A3, EXOC8, PRL, BRK1, KCNQ5, ACP7, INPP1, H1-2, PHKA2, ELOVL4, MON2, OTOS, ARID1A, BDNF, DPRX, H2BK1, H2BW1, H2BW2, H2BC12L, MTURN,
H2BC13, GMPPB, H2BC18, RAB5A, H2BC17, H2BC26, PRKCG, H2BC9, H2BC14, EPS8, ERI2, ATOH1, PFN1, ZNF260, CASR, SNAP25, H2BC15, EEF2, RAD21, H2BC3, H2BC11, PIK3C2A, TMEM132E, H2BC12, CISD2,
ARF4, NAAA, HNRNPK, SAR1A, H2BC1, H2BC4, ZP3, GRXCR2, LSM4, POLG2, GJA3, H2BC5, VEZT, B3GALT4, SMARCC2, NID2, SNRK, EXOC2, HBB, EXOC6, SRSF11, ATP6V0A2, GDPGP1, TTC3, NR3C1,
MKRN3, PLCE1, B4GALT7, DIAPH3, ZNF521, ABCC6, POLE, AARS1, GRAMD2B, AAMDC, GGPS1, PRSS37, SFRP4, HNRNPH2, POMC, PTPRU, FANCL, CKB, GUCY2D, CTSC, GFPT1, REXO1, CKM, FGFR2, NXN,
ZP4, GNE, SCAMP1, POU3F1, GABARAP, FBXL18, TULP2, FERD3L, ADH1A, USP9X, THOC5, PIEZO1, TUB, TXN2, CLDN9, FBN1, TMC2, ATAT1, TFAP2A, PIK3CG, PRRG1, CHRNE, MAML3, ZGPAT, IGF1,
RINT1, UBASH3B, BMX, RUVBL1, PYROXD1, SRRM4, NTF3, ARHGDIA, GAPDH, PARP2, GPAM, API5, ANKZF1, EFNB3, LMOD3, DNAH8, CD2, FRAS1, SLC22A3, LIG4, ACVR1C, ASCL2, NDUFS7, PAX6, DSC3,
DNMT1, DNAH5, CDIPT, MARCHF11, ADAMTS8, CKMT2, CKMT1B, TBL1X, PFN4, WIPI2, PFN3, SAMD12, PIK3C3, VPS29, VMO1, GSDMB, CLCN7, FBXO7, KCTD8, SLC37A1, UBR5, TMPRSS5, ZMYND11, INVS, WARS1,
ADGRA1, CABIN1, SERINC3, ZC4H2, PROKR2, PIK3CA, HMSD, ATP7A, RAB8A, KATNIP, LOC102724560, PHF6, ARHGEF4, PRSS22, TMEM14A, ALG3, MIDN, OCM2, CAGE1, ARMC5, CNTNAP3, FOXD4, CKAP2, PRSS41, VPS13B,
SNRNP48, SPARCL1, NLRP2, ELMOD3, PIAS3, ABCC8, ZEB2, FSHB, GAMT, EPHB2, ESR2

Link: http://amigo.geneontology.org/amigo/term/GO:0043673
